microRNA set: positive regulation of DNA-templated transcription (GO:0045893) (part 1 of 2)
Species: Homo sapiens
Database: miEAA, GO Annotations indirect mature

microRNAs (2389):
hsa-let-7a-2-3p hsa-let-7a-3p hsa-let-7a-5p hsa-let-7b-3p hsa-let-7b-5p hsa-let-7c-3p hsa-let-7c-5p hsa-let-7d-5p hsa-let-7e-5p hsa-let-7f-1-3p hsa-let-7f-2-3p hsa-let-7f-5p hsa-let-7g-3p hsa-let-7g-5p hsa-let-7i-3p hsa-let-7i-5p hsa-miR-1-3p hsa-miR-1-5p hsa-miR-100-3p hsa-miR-100-5p hsa-miR-101-3p hsa-miR-101-5p hsa-miR-103a-3p hsa-miR-103b hsa-miR-105-5p
hsa-miR-106a-3p hsa-miR-106a-5p hsa-miR-106b-3p hsa-miR-106b-5p hsa-miR-107 hsa-miR-10a-3p hsa-miR-10a-5p hsa-miR-10b-3p hsa-miR-10b-5p hsa-miR-1178-3p hsa-miR-1178-5p hsa-miR-1179 hsa-miR-1180-3p hsa-miR-1180-5p hsa-miR-1181 hsa-miR-1182 hsa-miR-1183 hsa-miR-1184 hsa-miR-1185-1-3p hsa-miR-1185-2-3p hsa-miR-1185-5p hsa-miR-1193 hsa-miR-1197 hsa-miR-1199-3p hsa-miR-1199-5p
hsa-miR-1200 hsa-miR-1202 hsa-miR-1203 hsa-miR-1205 hsa-miR-1206 hsa-miR-1207-3p hsa-miR-1207-5p hsa-miR-1208 hsa-miR-122-3p hsa-miR-122-5p hsa-miR-1224-3p hsa-miR-1224-5p hsa-miR-1225-3p hsa-miR-1226-3p hsa-miR-1226-5p hsa-miR-1227-3p hsa-miR-1227-5p hsa-miR-1228-3p hsa-miR-1228-5p hsa-miR-1229-3p hsa-miR-1229-5p hsa-miR-122b-3p hsa-miR-122b-5p hsa-miR-1231 hsa-miR-1233-3p
hsa-miR-1233-5p hsa-miR-1234-3p hsa-miR-1236-3p hsa-miR-1236-5p hsa-miR-1237-3p hsa-miR-1237-5p hsa-miR-1238-3p hsa-miR-1238-5p hsa-miR-124-3p hsa-miR-124-5p hsa-miR-1244 hsa-miR-1245a hsa-miR-1245b-3p hsa-miR-1246 hsa-miR-1247-3p hsa-miR-1247-5p hsa-miR-1248 hsa-miR-1249-5p hsa-miR-1250-3p hsa-miR-1250-5p hsa-miR-1251-3p hsa-miR-1251-5p hsa-miR-1252-3p hsa-miR-1252-5p hsa-miR-1253
hsa-miR-1255a hsa-miR-1255b-2-3p hsa-miR-1255b-5p hsa-miR-1256 hsa-miR-1258 hsa-miR-125a-3p hsa-miR-125a-5p hsa-miR-125b-1-3p hsa-miR-125b-2-3p hsa-miR-125b-5p hsa-miR-126-3p hsa-miR-126-5p hsa-miR-1260a hsa-miR-1260b hsa-miR-1261 hsa-miR-1262 hsa-miR-1264 hsa-miR-1265 hsa-miR-1266-3p hsa-miR-1266-5p hsa-miR-1267 hsa-miR-127-3p hsa-miR-127-5p hsa-miR-1270 hsa-miR-1271-3p
hsa-miR-1271-5p hsa-miR-1272 hsa-miR-1273c hsa-miR-1273h-3p hsa-miR-1273h-5p hsa-miR-1275 hsa-miR-1276 hsa-miR-1277-3p hsa-miR-1277-5p hsa-miR-1278 hsa-miR-1279 hsa-miR-128-1-5p hsa-miR-128-2-5p hsa-miR-128-3p hsa-miR-1281 hsa-miR-1283 hsa-miR-1284 hsa-miR-1285-3p hsa-miR-1285-5p hsa-miR-1286 hsa-miR-1287-3p hsa-miR-1287-5p hsa-miR-1288-3p hsa-miR-1288-5p hsa-miR-1289
hsa-miR-129-1-3p hsa-miR-129-2-3p hsa-miR-129-5p hsa-miR-1290 hsa-miR-1292-3p hsa-miR-1292-5p hsa-miR-1293 hsa-miR-1294 hsa-miR-1295a hsa-miR-1295b-5p hsa-miR-1296-3p hsa-miR-1296-5p hsa-miR-1297 hsa-miR-1298-3p hsa-miR-1298-5p hsa-miR-1299 hsa-miR-1301-3p hsa-miR-1301-5p hsa-miR-1302 hsa-miR-1303 hsa-miR-1304-3p hsa-miR-1304-5p hsa-miR-1305 hsa-miR-1306-3p hsa-miR-1306-5p
hsa-miR-1307-3p hsa-miR-130a-3p hsa-miR-130a-5p hsa-miR-130b-3p hsa-miR-130b-5p hsa-miR-132-3p hsa-miR-132-5p hsa-miR-1321 hsa-miR-1322 hsa-miR-1323 hsa-miR-1324 hsa-miR-133a-3p hsa-miR-133a-5p hsa-miR-133b hsa-miR-134-3p hsa-miR-134-5p hsa-miR-1343-3p hsa-miR-1343-5p hsa-miR-135a-3p hsa-miR-135a-5p hsa-miR-135b-3p hsa-miR-135b-5p hsa-miR-136-3p hsa-miR-136-5p hsa-miR-137-3p
hsa-miR-138-1-3p hsa-miR-138-2-3p hsa-miR-138-5p hsa-miR-139-3p hsa-miR-139-5p hsa-miR-140-3p hsa-miR-140-5p hsa-miR-141-3p hsa-miR-141-5p hsa-miR-142-3p hsa-miR-142-5p hsa-miR-143-3p hsa-miR-143-5p hsa-miR-144-3p hsa-miR-144-5p hsa-miR-145-3p hsa-miR-145-5p hsa-miR-1468-3p hsa-miR-1469 hsa-miR-146a-3p hsa-miR-146a-5p hsa-miR-146b-3p hsa-miR-146b-5p hsa-miR-1470 hsa-miR-1471
hsa-miR-147a hsa-miR-147b-3p hsa-miR-148a-3p hsa-miR-148a-5p hsa-miR-148b-3p hsa-miR-148b-5p hsa-miR-149-3p hsa-miR-149-5p hsa-miR-150-3p hsa-miR-150-5p hsa-miR-151a-3p hsa-miR-151a-5p hsa-miR-152-3p hsa-miR-152-5p hsa-miR-153-3p hsa-miR-153-5p hsa-miR-1537-3p hsa-miR-1537-5p hsa-miR-1538 hsa-miR-154-3p hsa-miR-154-5p hsa-miR-155-3p hsa-miR-155-5p hsa-miR-1587 hsa-miR-15a-3p
hsa-miR-15a-5p hsa-miR-15b-5p hsa-miR-16-1-3p hsa-miR-16-2-3p hsa-miR-16-5p hsa-miR-17-3p hsa-miR-17-5p hsa-miR-181a-2-3p hsa-miR-181a-5p hsa-miR-181b-2-3p hsa-miR-181b-3p hsa-miR-181b-5p hsa-miR-181c-3p hsa-miR-181c-5p hsa-miR-181d-3p hsa-miR-181d-5p hsa-miR-182-3p hsa-miR-182-5p hsa-miR-1825 hsa-miR-1827 hsa-miR-183-3p hsa-miR-183-5p hsa-miR-184 hsa-miR-185-3p hsa-miR-185-5p
hsa-miR-186-3p hsa-miR-186-5p hsa-miR-187-3p hsa-miR-187-5p hsa-miR-188-3p hsa-miR-188-5p hsa-miR-18a-3p hsa-miR-18a-5p hsa-miR-18b-3p hsa-miR-18b-5p hsa-miR-1908-3p hsa-miR-1908-5p hsa-miR-1909-3p hsa-miR-1909-5p hsa-miR-190a-3p hsa-miR-190a-5p hsa-miR-190b-5p hsa-miR-191-3p hsa-miR-191-5p hsa-miR-1910-3p hsa-miR-1910-5p hsa-miR-1911-3p hsa-miR-1912-3p hsa-miR-1913 hsa-miR-1914-3p
hsa-miR-1914-5p hsa-miR-1915-3p hsa-miR-1915-5p hsa-miR-192-3p hsa-miR-192-5p hsa-miR-193a-3p hsa-miR-193a-5p hsa-miR-193b-3p hsa-miR-193b-5p hsa-miR-194-3p hsa-miR-194-5p hsa-miR-195-3p hsa-miR-195-5p hsa-miR-196a-3p hsa-miR-196a-5p hsa-miR-196b-3p hsa-miR-196b-5p hsa-miR-197-3p hsa-miR-197-5p hsa-miR-1972 hsa-miR-1976 hsa-miR-198 hsa-miR-199a-3p hsa-miR-199a-5p hsa-miR-199b-3p
hsa-miR-199b-5p hsa-miR-19a-3p hsa-miR-19a-5p hsa-miR-19b-1-5p hsa-miR-19b-2-5p hsa-miR-19b-3p hsa-miR-200a-3p hsa-miR-200a-5p hsa-miR-200b-3p hsa-miR-200b-5p hsa-miR-200c-3p hsa-miR-200c-5p hsa-miR-202-3p hsa-miR-202-5p hsa-miR-203a-3p hsa-miR-203a-5p hsa-miR-203b-3p hsa-miR-203b-5p hsa-miR-204-3p hsa-miR-204-5p hsa-miR-205-3p hsa-miR-205-5p hsa-miR-2052 hsa-miR-2053 hsa-miR-2054
hsa-miR-206 hsa-miR-208a-3p hsa-miR-208a-5p hsa-miR-208b-5p hsa-miR-20a-3p hsa-miR-20a-5p hsa-miR-20b-3p hsa-miR-20b-5p hsa-miR-21-3p hsa-miR-21-5p hsa-miR-210-3p hsa-miR-210-5p hsa-miR-211-3p hsa-miR-211-5p hsa-miR-2110 hsa-miR-2113 hsa-miR-2114-3p hsa-miR-2114-5p hsa-miR-2115-3p hsa-miR-2115-5p hsa-miR-2116-3p hsa-miR-2116-5p hsa-miR-2117 hsa-miR-212-3p hsa-miR-214-3p
hsa-miR-214-5p hsa-miR-215-3p hsa-miR-215-5p hsa-miR-216a-3p hsa-miR-216a-5p hsa-miR-216b-3p hsa-miR-216b-5p hsa-miR-217-5p hsa-miR-218-1-3p hsa-miR-218-2-3p hsa-miR-218-5p hsa-miR-219a-1-3p hsa-miR-219a-2-3p hsa-miR-219a-5p hsa-miR-219b-3p hsa-miR-22-3p hsa-miR-22-5p hsa-miR-221-3p hsa-miR-221-5p hsa-miR-222-3p hsa-miR-222-5p hsa-miR-223-3p hsa-miR-223-5p hsa-miR-224-3p hsa-miR-224-5p
hsa-miR-2276-3p hsa-miR-2276-5p hsa-miR-2277-3p hsa-miR-2277-5p hsa-miR-2278 hsa-miR-2355-3p hsa-miR-2355-5p hsa-miR-2392 hsa-miR-23a-3p hsa-miR-23a-5p hsa-miR-23b-3p hsa-miR-23b-5p hsa-miR-23c hsa-miR-24-1-5p hsa-miR-24-3p hsa-miR-2467-3p hsa-miR-2467-5p hsa-miR-25-3p hsa-miR-25-5p hsa-miR-2681-5p hsa-miR-2682-3p hsa-miR-2682-5p hsa-miR-26a-1-3p hsa-miR-26a-2-3p hsa-miR-26a-5p
hsa-miR-26b-3p hsa-miR-26b-5p hsa-miR-27a-3p hsa-miR-27a-5p hsa-miR-27b-3p hsa-miR-27b-5p hsa-miR-28-3p hsa-miR-28-5p hsa-miR-2861 hsa-miR-2909 hsa-miR-296-3p hsa-miR-296-5p hsa-miR-297 hsa-miR-298 hsa-miR-299-3p hsa-miR-299-5p hsa-miR-29a-3p hsa-miR-29a-5p hsa-miR-29b-1-5p hsa-miR-29b-2-5p hsa-miR-29b-3p hsa-miR-29c-3p hsa-miR-29c-5p hsa-miR-300 hsa-miR-301a-3p
hsa-miR-301a-5p hsa-miR-301b-3p hsa-miR-301b-5p hsa-miR-302a-3p hsa-miR-302a-5p hsa-miR-302b-3p hsa-miR-302b-5p hsa-miR-302c-3p hsa-miR-302c-5p hsa-miR-302d-3p hsa-miR-302d-5p hsa-miR-302e hsa-miR-302f hsa-miR-3064-3p hsa-miR-3064-5p hsa-miR-3065-3p hsa-miR-3065-5p hsa-miR-3074-3p hsa-miR-3074-5p hsa-miR-30a-3p hsa-miR-30a-5p hsa-miR-30b-3p hsa-miR-30b-5p hsa-miR-30c-1-3p hsa-miR-30c-2-3p
hsa-miR-30c-5p hsa-miR-30d-3p hsa-miR-30d-5p hsa-miR-30e-3p hsa-miR-30e-5p hsa-miR-31-3p hsa-miR-31-5p hsa-miR-3115 hsa-miR-3116 hsa-miR-3117-3p hsa-miR-3118 hsa-miR-3119 hsa-miR-3120-3p hsa-miR-3120-5p hsa-miR-3121-3p hsa-miR-3121-5p hsa-miR-3122 hsa-miR-3123 hsa-miR-3124-3p hsa-miR-3125 hsa-miR-3126-3p hsa-miR-3126-5p hsa-miR-3127-3p hsa-miR-3127-5p hsa-miR-3128
hsa-miR-3129-3p hsa-miR-3129-5p hsa-miR-3130-3p hsa-miR-3130-5p hsa-miR-3132 hsa-miR-3133 hsa-miR-3134 hsa-miR-3135a hsa-miR-3135b hsa-miR-3136-3p hsa-miR-3136-5p hsa-miR-3137 hsa-miR-3139 hsa-miR-3140-3p hsa-miR-3140-5p hsa-miR-3141 hsa-miR-3143 hsa-miR-3144-3p hsa-miR-3144-5p hsa-miR-3145-3p hsa-miR-3145-5p hsa-miR-3146 hsa-miR-3147 hsa-miR-3148 hsa-miR-3149
hsa-miR-3150a-3p hsa-miR-3150a-5p hsa-miR-3150b-3p hsa-miR-3150b-5p hsa-miR-3151-3p hsa-miR-3151-5p hsa-miR-3152-3p hsa-miR-3152-5p hsa-miR-3153 hsa-miR-3154 hsa-miR-3155a hsa-miR-3155b hsa-miR-3156-3p hsa-miR-3156-5p hsa-miR-3157-3p hsa-miR-3157-5p hsa-miR-3158-3p hsa-miR-3158-5p hsa-miR-3159 hsa-miR-3160-3p hsa-miR-3160-5p hsa-miR-3161 hsa-miR-3162-3p hsa-miR-3162-5p hsa-miR-3163
hsa-miR-3164 hsa-miR-3165 hsa-miR-3166 hsa-miR-3167 hsa-miR-3170 hsa-miR-3171 hsa-miR-3173-3p hsa-miR-3173-5p hsa-miR-3174 hsa-miR-3175 hsa-miR-3176 hsa-miR-3177-3p hsa-miR-3177-5p hsa-miR-3178 hsa-miR-3179 hsa-miR-3180 hsa-miR-3180-3p hsa-miR-3180-5p hsa-miR-3182 hsa-miR-3183 hsa-miR-3184-3p hsa-miR-3184-5p hsa-miR-3185 hsa-miR-3187-3p hsa-miR-3187-5p
hsa-miR-3188 hsa-miR-3189-5p hsa-miR-3190-3p hsa-miR-3190-5p hsa-miR-3191-3p hsa-miR-3191-5p hsa-miR-3192-3p hsa-miR-3192-5p hsa-miR-3194-3p hsa-miR-3194-5p hsa-miR-3195 hsa-miR-3196 hsa-miR-3197 hsa-miR-3198 hsa-miR-3199 hsa-miR-32-3p hsa-miR-32-5p hsa-miR-3200-5p hsa-miR-3202 hsa-miR-320a-3p hsa-miR-320b hsa-miR-320c hsa-miR-320d hsa-miR-320e hsa-miR-323a-3p
hsa-miR-323a-5p hsa-miR-323b-3p hsa-miR-324-3p hsa-miR-324-5p hsa-miR-325 hsa-miR-326 hsa-miR-328-3p hsa-miR-328-5p hsa-miR-329-3p hsa-miR-329-5p hsa-miR-330-3p hsa-miR-330-5p hsa-miR-331-3p hsa-miR-331-5p hsa-miR-335-3p hsa-miR-335-5p hsa-miR-337-3p hsa-miR-338-3p hsa-miR-338-5p hsa-miR-339-3p hsa-miR-339-5p hsa-miR-33a-3p hsa-miR-33a-5p hsa-miR-33b-3p hsa-miR-33b-5p
hsa-miR-340-3p hsa-miR-340-5p hsa-miR-342-3p hsa-miR-342-5p hsa-miR-345-3p hsa-miR-345-5p hsa-miR-346 hsa-miR-34a-3p hsa-miR-34a-5p hsa-miR-34b-3p hsa-miR-34b-5p hsa-miR-34c-3p hsa-miR-34c-5p hsa-miR-3529-3p hsa-miR-3529-5p hsa-miR-3605-5p hsa-miR-3606-3p hsa-miR-3606-5p hsa-miR-3609 hsa-miR-361-3p hsa-miR-361-5p hsa-miR-3611 hsa-miR-3612 hsa-miR-3613-3p hsa-miR-3613-5p
hsa-miR-3614-3p hsa-miR-3614-5p hsa-miR-3615 hsa-miR-3616-3p hsa-miR-3616-5p hsa-miR-3617-3p hsa-miR-3617-5p hsa-miR-3618 hsa-miR-3619-3p hsa-miR-3619-5p hsa-miR-362-3p hsa-miR-362-5p hsa-miR-3620-3p hsa-miR-3620-5p hsa-miR-3622a-3p hsa-miR-3622a-5p hsa-miR-3622b-3p hsa-miR-3622b-5p hsa-miR-363-3p hsa-miR-363-5p hsa-miR-3646 hsa-miR-3648 hsa-miR-3649 hsa-miR-3650 hsa-miR-3652
hsa-miR-3657 hsa-miR-3658 hsa-miR-3659 hsa-miR-365a-3p hsa-miR-365a-5p hsa-miR-365b-3p hsa-miR-365b-5p hsa-miR-3660 hsa-miR-3661 hsa-miR-3662 hsa-miR-3663-3p hsa-miR-3663-5p hsa-miR-3664-3p hsa-miR-3664-5p hsa-miR-3665 hsa-miR-3666 hsa-miR-3667-3p hsa-miR-3667-5p hsa-miR-3668 hsa-miR-367-3p hsa-miR-367-5p hsa-miR-3670 hsa-miR-3671 hsa-miR-3672 hsa-miR-3674
hsa-miR-3675-3p hsa-miR-3675-5p hsa-miR-3677-5p hsa-miR-3678-3p hsa-miR-3679-3p hsa-miR-3679-5p hsa-miR-3680-3p hsa-miR-3680-5p hsa-miR-3681-3p hsa-miR-3681-5p hsa-miR-3682-5p hsa-miR-3683 hsa-miR-3685 hsa-miR-3686 hsa-miR-3688-3p hsa-miR-3688-5p hsa-miR-3689a-3p hsa-miR-3689a-5p hsa-miR-3689b-3p hsa-miR-3689b-5p hsa-miR-3689c hsa-miR-3689d hsa-miR-3689e hsa-miR-3689f hsa-miR-369-3p
hsa-miR-3690 hsa-miR-3691-3p hsa-miR-3691-5p hsa-miR-3692-3p hsa-miR-3692-5p hsa-miR-370-3p hsa-miR-370-5p hsa-miR-3714 hsa-miR-371a-3p hsa-miR-371a-5p hsa-miR-371b-3p hsa-miR-371b-5p hsa-miR-372-3p hsa-miR-372-5p hsa-miR-373-3p hsa-miR-373-5p hsa-miR-374a-3p hsa-miR-374a-5p hsa-miR-374b-3p hsa-miR-374b-5p hsa-miR-374c-3p hsa-miR-374c-5p hsa-miR-375-3p hsa-miR-376a-2-5p hsa-miR-376a-3p
hsa-miR-376a-5p hsa-miR-376b-3p hsa-miR-376b-5p hsa-miR-376c-3p hsa-miR-376c-5p hsa-miR-377-3p hsa-miR-377-5p hsa-miR-378a-3p hsa-miR-378a-5p hsa-miR-378b hsa-miR-378c hsa-miR-378d hsa-miR-378e hsa-miR-378f hsa-miR-378g hsa-miR-378h hsa-miR-378i hsa-miR-379-3p hsa-miR-379-5p hsa-miR-380-3p hsa-miR-381-3p hsa-miR-382-3p hsa-miR-382-5p hsa-miR-383-3p hsa-miR-383-5p
hsa-miR-384 hsa-miR-3907 hsa-miR-3908 hsa-miR-3909 hsa-miR-3910 hsa-miR-3911 hsa-miR-3912-3p hsa-miR-3912-5p hsa-miR-3913-3p hsa-miR-3913-5p hsa-miR-3914 hsa-miR-3915 hsa-miR-3916 hsa-miR-3917 hsa-miR-3918 hsa-miR-3919 hsa-miR-3920 hsa-miR-3921 hsa-miR-3922-3p hsa-miR-3922-5p hsa-miR-3923 hsa-miR-3924 hsa-miR-3925-3p hsa-miR-3925-5p hsa-miR-3926
hsa-miR-3927-3p hsa-miR-3927-5p hsa-miR-3928-3p hsa-miR-3928-5p hsa-miR-3929 hsa-miR-3934-3p hsa-miR-3934-5p hsa-miR-3935 hsa-miR-3936 hsa-miR-3937 hsa-miR-3938 hsa-miR-3940-3p hsa-miR-3940-5p hsa-miR-3941 hsa-miR-3942-3p hsa-miR-3942-5p hsa-miR-3943 hsa-miR-3944-5p hsa-miR-3945 hsa-miR-3960 hsa-miR-3972 hsa-miR-3973 hsa-miR-3974 hsa-miR-3975 hsa-miR-3976
hsa-miR-3977 hsa-miR-3978 hsa-miR-409-3p hsa-miR-409-5p hsa-miR-410-3p hsa-miR-410-5p hsa-miR-411-3p hsa-miR-411-5p hsa-miR-412-3p hsa-miR-421 hsa-miR-422a hsa-miR-423-3p hsa-miR-423-5p hsa-miR-424-3p hsa-miR-424-5p hsa-miR-425-3p hsa-miR-425-5p hsa-miR-4251 hsa-miR-4252 hsa-miR-4253 hsa-miR-4254 hsa-miR-4255 hsa-miR-4256 hsa-miR-4257 hsa-miR-4258
hsa-miR-4259 hsa-miR-4260 hsa-miR-4261 hsa-miR-4262 hsa-miR-4263 hsa-miR-4264 hsa-miR-4265 hsa-miR-4267 hsa-miR-4268 hsa-miR-4269 hsa-miR-4270 hsa-miR-4271 hsa-miR-4272 hsa-miR-4273 hsa-miR-4274 hsa-miR-4275 hsa-miR-4276 hsa-miR-4278 hsa-miR-4279 hsa-miR-4280 hsa-miR-4281 hsa-miR-4282 hsa-miR-4283 hsa-miR-4284 hsa-miR-4285
hsa-miR-4286 hsa-miR-4287 hsa-miR-4288 hsa-miR-4289 hsa-miR-429 hsa-miR-4290 hsa-miR-4291 hsa-miR-4292 hsa-miR-4293 hsa-miR-4294 hsa-miR-4295 hsa-miR-4296 hsa-miR-4297 hsa-miR-4298 hsa-miR-4299 hsa-miR-4300 hsa-miR-4301 hsa-miR-4302 hsa-miR-4303 hsa-miR-4304 hsa-miR-4305 hsa-miR-4306 hsa-miR-4307 hsa-miR-4308 hsa-miR-4309
hsa-miR-431-5p hsa-miR-4310 hsa-miR-4311 hsa-miR-4312 hsa-miR-4313 hsa-miR-4314 hsa-miR-4315 hsa-miR-4316 hsa-miR-4318 hsa-miR-4319 hsa-miR-432-3p hsa-miR-432-5p hsa-miR-4322 hsa-miR-4323 hsa-miR-4324 hsa-miR-4325 hsa-miR-4326 hsa-miR-4327 hsa-miR-4328 hsa-miR-4329 hsa-miR-433-3p hsa-miR-4330 hsa-miR-4418 hsa-miR-4420 hsa-miR-4421
hsa-miR-4422 hsa-miR-4423-3p hsa-miR-4423-5p hsa-miR-4424 hsa-miR-4425 hsa-miR-4426 hsa-miR-4427 hsa-miR-4428 hsa-miR-4429 hsa-miR-4430 hsa-miR-4432 hsa-miR-4433a-3p hsa-miR-4433a-5p hsa-miR-4433b-3p hsa-miR-4433b-5p hsa-miR-4434 hsa-miR-4435 hsa-miR-4436a hsa-miR-4436b-3p hsa-miR-4436b-5p hsa-miR-4437 hsa-miR-4438 hsa-miR-4439 hsa-miR-4440 hsa-miR-4441
hsa-miR-4442 hsa-miR-4443 hsa-miR-4445-3p hsa-miR-4445-5p hsa-miR-4446-3p hsa-miR-4446-5p hsa-miR-4447 hsa-miR-4448 hsa-miR-4449 hsa-miR-4450 hsa-miR-4451 hsa-miR-4452 hsa-miR-4453 hsa-miR-4454 hsa-miR-4455 hsa-miR-4456 hsa-miR-4457 hsa-miR-4458 hsa-miR-4460 hsa-miR-4462 hsa-miR-4463 hsa-miR-4464 hsa-miR-4465 hsa-miR-4466 hsa-miR-4467
hsa-miR-4468 hsa-miR-4469 hsa-miR-4470 hsa-miR-4471 hsa-miR-4472 hsa-miR-4473 hsa-miR-4474-3p hsa-miR-4475 hsa-miR-4476 hsa-miR-4477a hsa-miR-4477b hsa-miR-4478 hsa-miR-4479 hsa-miR-448 hsa-miR-4480 hsa-miR-4481 hsa-miR-4482-3p hsa-miR-4482-5p hsa-miR-4483 hsa-miR-4484 hsa-miR-4485-5p hsa-miR-4486 hsa-miR-4487 hsa-miR-4488 hsa-miR-4490
hsa-miR-4491 hsa-miR-4492 hsa-miR-4493 hsa-miR-4494 hsa-miR-4495 hsa-miR-4496 hsa-miR-4497 hsa-miR-4498 hsa-miR-4499 hsa-miR-449a hsa-miR-449b-3p hsa-miR-449b-5p hsa-miR-449c-3p hsa-miR-449c-5p hsa-miR-4500 hsa-miR-4501 hsa-miR-4502 hsa-miR-4503 hsa-miR-4504 hsa-miR-4505 hsa-miR-4506 hsa-miR-4507 hsa-miR-4509 hsa-miR-450a-1-3p hsa-miR-450a-2-3p
hsa-miR-450a-5p hsa-miR-450b-3p hsa-miR-450b-5p hsa-miR-4510 hsa-miR-4511 hsa-miR-4512 hsa-miR-4513 hsa-miR-4514 hsa-miR-4515 hsa-miR-4516 hsa-miR-4517 hsa-miR-4518 hsa-miR-4519 hsa-miR-451a hsa-miR-451b hsa-miR-452-3p hsa-miR-452-5p hsa-miR-4520-2-3p hsa-miR-4520-3p hsa-miR-4521 hsa-miR-4522 hsa-miR-4524a-3p hsa-miR-4524a-5p hsa-miR-4524b-3p hsa-miR-4524b-5p
hsa-miR-4525 hsa-miR-4526 hsa-miR-4527 hsa-miR-4528 hsa-miR-4529-3p hsa-miR-4529-5p hsa-miR-4530 hsa-miR-4531 hsa-miR-4533 hsa-miR-4534 hsa-miR-4535 hsa-miR-4536-5p hsa-miR-4537 hsa-miR-4538 hsa-miR-4539 hsa-miR-454-3p hsa-miR-454-5p hsa-miR-4540 hsa-miR-455-3p hsa-miR-455-5p hsa-miR-4632-3p hsa-miR-4632-5p hsa-miR-4633-3p hsa-miR-4634 hsa-miR-4635
hsa-miR-4637 hsa-miR-4638-3p hsa-miR-4638-5p hsa-miR-4639-3p hsa-miR-4639-5p hsa-miR-4640-3p hsa-miR-4640-5p hsa-miR-4641 hsa-miR-4642 hsa-miR-4643 hsa-miR-4644 hsa-miR-4645-3p hsa-miR-4645-5p hsa-miR-4646-3p hsa-miR-4646-5p hsa-miR-4647 hsa-miR-4648 hsa-miR-4649-3p hsa-miR-4649-5p hsa-miR-4650-3p hsa-miR-4650-5p hsa-miR-4651 hsa-miR-4652-3p hsa-miR-4652-5p hsa-miR-4653-3p
hsa-miR-4653-5p hsa-miR-4654 hsa-miR-4655-5p hsa-miR-4656 hsa-miR-4657 hsa-miR-4658 hsa-miR-4659a-3p hsa-miR-4659a-5p hsa-miR-4659b-3p hsa-miR-4659b-5p hsa-miR-466 hsa-miR-4660 hsa-miR-4661-3p hsa-miR-4662a-3p hsa-miR-4662a-5p hsa-miR-4662b hsa-miR-4664-3p hsa-miR-4664-5p hsa-miR-4665-3p hsa-miR-4665-5p hsa-miR-4666a-3p hsa-miR-4666a-5p hsa-miR-4666b hsa-miR-4667-3p hsa-miR-4667-5p
hsa-miR-4668-3p hsa-miR-4668-5p hsa-miR-4669 hsa-miR-4670-3p hsa-miR-4671-3p hsa-miR-4671-5p hsa-miR-4672 hsa-miR-4673 hsa-miR-4674 hsa-miR-4675 hsa-miR-4676-3p hsa-miR-4676-5p hsa-miR-4677-3p hsa-miR-4677-5p hsa-miR-4678 hsa-miR-4679 hsa-miR-4680-3p hsa-miR-4680-5p hsa-miR-4681 hsa-miR-4682 hsa-miR-4683 hsa-miR-4684-3p hsa-miR-4684-5p hsa-miR-4685-3p hsa-miR-4685-5p
hsa-miR-4686 hsa-miR-4687-3p hsa-miR-4687-5p hsa-miR-4688 hsa-miR-4689 hsa-miR-4690-3p hsa-miR-4690-5p hsa-miR-4691-3p hsa-miR-4691-5p hsa-miR-4692 hsa-miR-4693-3p hsa-miR-4693-5p hsa-miR-4694-3p hsa-miR-4694-5p hsa-miR-4695-3p hsa-miR-4695-5p hsa-miR-4696 hsa-miR-4697-3p hsa-miR-4697-5p hsa-miR-4698 hsa-miR-4699-3p hsa-miR-4699-5p hsa-miR-4700-3p hsa-miR-4700-5p hsa-miR-4701-3p
hsa-miR-4701-5p hsa-miR-4703-3p hsa-miR-4703-5p hsa-miR-4704-3p hsa-miR-4704-5p hsa-miR-4705 hsa-miR-4706 hsa-miR-4707-3p hsa-miR-4708-3p hsa-miR-4708-5p hsa-miR-4709-3p hsa-miR-4709-5p hsa-miR-4710 hsa-miR-4711-3p hsa-miR-4711-5p hsa-miR-4712-3p hsa-miR-4712-5p hsa-miR-4713-3p hsa-miR-4713-5p hsa-miR-4714-3p hsa-miR-4715-3p hsa-miR-4716-3p hsa-miR-4716-5p hsa-miR-4717-3p hsa-miR-4717-5p
hsa-miR-4718 hsa-miR-4719 hsa-miR-4720-3p hsa-miR-4720-5p hsa-miR-4721 hsa-miR-4722-3p hsa-miR-4722-5p hsa-miR-4723-3p hsa-miR-4723-5p hsa-miR-4724-3p hsa-miR-4724-5p hsa-miR-4725-3p hsa-miR-4725-5p hsa-miR-4726-3p hsa-miR-4726-5p hsa-miR-4727-3p hsa-miR-4727-5p hsa-miR-4728-3p hsa-miR-4728-5p hsa-miR-4729 hsa-miR-4731-3p hsa-miR-4731-5p hsa-miR-4732-3p hsa-miR-4732-5p hsa-miR-4733-3p
